Organism: Schizosaccharomyces pombe
Source: PomBase single-locus phenotype annotations

Genes whose perturbation gives this phenotype (4):
- ccr1 (NADPH--hemoprotein reductase): ccr1+ (wild_type, Overexpression, cell growth assay) PMID:32571823
- gtr1 (Gtr1/RagA G protein Gtr1): gtr1-Q61L (amino_acid_mutation, Not assayed or wild type, cell growth assay) PMID:22344254
- klp3 (kinesin-like protein Klp3): klp3delta (deletion, microscopy) PMID:10641037
- vsl1 (SNARE protein Vam7): vsl1delta (deletion, microscopy) PMID:25378562

Further genes annotated to more specific terms (6):
- end4 (clathrin adaptor End4)
- erg2 (C-8 sterol isomerase Erg2)
- erg4 (C-24(28) sterol reductase Erg4)
- erg5 (C-22 sterol desaturase Erg5)
- erg6 (sterol 24-C-methyltransferase Erg6)
- fsv1 (SNARE Stx8)

Phenotype: normal vacuole fusion during vegetative growth
A cellular process phenotype observed in the vegetative growth phase of the life cycle in which vacuole fusion, the merging of two vacuole membranes to form a single vacuole, is normal (i.e. indistinguishable from wild type).
Identifier: FYPO:0002716
Synonyms: normal homotypic vacuole fusion during vegetative growth; normal vacuole fusion, non-autophagic, during vegetative growth
Parent terms: is a normal cellular process during vegetative growth
Child terms with annotated genes: normal vacuole fusion during cellular hypotonic response (7)
